# pleomorphic xanthoastrocytoma

Organism: Rattus norvegicus
Source: Rat Genome Database disease ontology annotations
Evidence codes: ISO sequence orthology

A low grade glioma that is characterized by pleomorphic and lipidized cells expressing GFAP often surrounded by a reticulin network and eosinophilic granular bodies.

Genes annotated directly (7):
- Setd2 (SET domain containing 2, histone lysine methyltransferase): ISO from ClinVar PMID:23417712
- Bcorl1 (BCL6 co-repressor-like 1): ISO from ClinVar PMID:17379597
- Irf4 (interferon regulatory factor 4): ISO from ClinVar PMID:26819451
- Tp53 (tumor protein p53): ISO from ClinVar PMID:10432928
- Tert (telomerase reverse transcriptase): ISO from ClinVar PMID:23348503
- Tsc1 (TSC complex subunit 1): ISO PMID:16909113
- Braf (B-Raf proto-oncogene, serine/threonine kinase): onset, ISO PMID:25346165

Identifier: DOID:4852
Synonyms: Pleomorphic Xantho-astrocytoma; PXA
Parent terms: is a low grade glioma
